defecation (GO:0030421)
Caenorhabditis elegans, WormEnrichr library GO Biological Process GeneRIF Predicted zscore

Set type: genes predicted for the term from their co-expression with genes already linked to it

Genes (200):
aat-5, abts-3, ace-2, acy-3, adah-1, adt-2, ampd-1, atgp-1, bam-2, bar-1, bas-1, C18B2.5, C26D10.6, C34F6.10, cah-3, camt-1, catp-7, cccp-1, cdh-1, ceh-18, cest-26, cpna-1, cpz-2, ctsa-2, ctsa-3.1,
dapk-1, dct-6, deb-1, dec-7, dhcr-24, dlk-1, dnbp-1, dpf-1, eef-1A.2, egl-10, egl-15, egl-19, egl-44, egl-8, eps-8, F07A11.4, F09B12.3, F13D2.1, F21D12.3, F28C1.3, F32B5.6, F32B5.7, F45D3.2, F46G10.2, F49E2.2,
F55H12.3, F56F10.1, fbl-1, fbxl-4, fut-8, gap-1, gas-1, gbb-1, gcp-2.1, gcy-28, gei-1, glt-4, gon-1, got-1.2, gpcp-1, gtl-1, haf-9, hda-4, hex-2, hif-1, hir-1, ifb-1, ifb-2, ifc-1, ifd-1,
ifo-1, ifp-1, ilcr-1, inx-16, ipla-7, itx-1, jph-1, K03A11.5, kcc-2, kin-1, kin-2, kin-29, klf-1, klp-4, lec-3, lev-10, lfe-2, lgc-50, lim-9, lin-14, lin-18, lin-2, M04C3.1, mans-2, maph-1.1,
math-26, math-3, math-4, mbl-1, mca-3, mct-4, mgl-2, mpz-1, mrp-1, ncr-1, ncs-2, ncx-2, nep-11, nep-2, nep-21, nep-22, nhl-1, nhr-45, nkb-1, nkb-3, nrfl-1, nrx-1, pan-1, pat-12, pat-2,
pcp-1, pcp-3, pde-4, pde-6, pept-1, pept-3, pes-7, pgp-3, pitp-1, plc-1, ptp-1, pxl-1, R07E3.1, R09H10.5, rege-1, rig-6, rpy-1, rskn-2, saeg-1, scav-1, slc-36.2, slo-1, slo-2, sma-5, sma-9,
smp-2, snf-3, soc-2, sptl-2, srlf-32, srr-4, strt-10, T08B1.1, T12A7.2, T13H5.1, T19D12.1, T19D12.6, T23F2.2, tax-6, tmc-1, tmem-24, tom-1, tpa-1, tps-1, trak-1, tub-2, twk-8, tyr-6, unc-103, unc-13,
unc-18, unc-36, unc-43, unc-49, unc-53, unc-64, unc-73, unc-82, unc-9, vab-19, vha-11, vha-15, vha-16, vha-20, wdr-62, xbx-5, xdh-1, Y102A11A.3, Y32F6A.4, Y43E12A.2, Y54F10AM.8, ZC190.4, zfh-2, ZK121.2, ZK470.2
